Regulation of Natural Killer Cell Activation (GO:0032814)
Homo sapiens, Enrichr library GO Biological Process 2026

Set type: genes annotated to a Gene Ontology biological process
Resource: http://www.geneontology.org/

Genes (22):
- PIBF1 (progesterone immunomodulatory binding factor 1)
- ZNF683 (zinc finger protein 683)
- DDA1 (DET1 and DDB1 associated 1)
- HLA-E (major histocompatibility complex, class I, E)
- PTPN22 (protein tyrosine phosphatase non-receptor type 22)
- CLEC12A (C-type lectin domain family 12 member A)
- CUL4B (cullin 4B)
- DDB1 (damage specific DNA binding protein 1)
- TYROBP (transmembrane immune signaling adaptor TYROBP)
- LEP (leptin)
- MICA (MHC class I polypeptide-related sequence A)
- IL23A (interleukin 23 subunit alpha)
- CUL4A (cullin 4A)
- IL12B (interleukin 12B)
- RBX1 (ring-box 1)
- DCAF15 (DDB1 and CUL4 associated factor 15)
- IL12A (interleukin 12A)
- PRDM1 (PR/SET domain 1)
- KLRC2 (killer cell lectin like receptor C2)
- KLRC1 (killer cell lectin like receptor C1)
- KLRC3 (killer cell lectin like receptor C3)
- KLRD1 (killer cell lectin like receptor D1)
